# PMC7171686-5934821.f3.docx-0-down

Organism: Homo sapiens
Source: Enrichr library Rummagene signatures
Set type: gene sets mined from supplementary tables of open-access papers
Resource: https://rummagene.com/

Labelled down (171):
PSG8 PSG3 ANO5 AHCYL2 GHR SGK1 MS4A12 TRPM6 CCDC68 SLC17A4 CA1 DEFB1 CEACAM1 GUCA2A CLCA1 GREM2 HSD17B2 RETSAT CCL15 TP53INP2 PIGZ KRT24 PSG6 ABCB1 GCNT3
GCG IL1R2 PLP1 LRRC19 PTPRH PLAC8 ADAMDEC1 PSG7 PKIB CNTN3 SLC4A4 NR1H4 MT2A ACTG2 AKR1B10 MEP1A LDHD CDHR2 MT1X SI HMGCS2 CDKN2B ABCG2 CHGA CLEC3B
SPIB CEACAM7 VIP TMEM100 TMIGD1 CLDN8 CEACAM6 SCGB2A2 ANPEP SELENOP CA12 CHST5 ADH1C MALL CA2 MEP1B CLCA4 TNFRSF17 CKB OGN SST PDE6A SRPX KLF4 CXCL13
PYY PSG9 CWH43 GPA33 HEPACAM2 CES2 SPINK5 GDPD3 DPT PSG1 SELENBP1 SLC30A10 CD177 CLU CDKN2A FCGBP CLDN23 TUBAL3 MAOA PCOLCE2 SLCO2A1 RUNDC3B PCK1 CNN1 CFD
VSIG2 ADH1B CXCL12 NR3C2 ADH1A SCGB2A1 FGL2 AKR1B15 CEACAM5 CA4 IL6R APPL2 PDE9A EDN3 CHRDL1 SCARA5 SLC26A2 NXPE4 ZG16 DHRS9 TSPAN7 KRT20 SCGN ITLN1 PAPSS2
HSD11B2 SCG2 SMPDL3A SYNM BCAS1 GUCA2B EPB41L3 STMN2 CDHR5 CA7 PADI2 GPX3 MYH11 BMP2 UGT2A3 INSL5 CILP ITLN2 PYY3 LGALS2 HPGD TSPAN1 BCHE MAMDC2 ITM2C
DHRS11 BEST2 FABP1 ENTPD5 SCNN1B SECTM1 PSG4 CEACAM21 CHST6 SLC16A9 MFAP5 LAMA1 SLC26A3 ARL14 AQP8 UGT1A1 CCL19 ECRG4 CCL23 TEX11 CHP2

Study: PMC7171686
